Organism: Rattus norvegicus
Source: Gene Ontology annotations
Aspect: biological process
Evidence codes: IBA biological aspect of ancestor; IEA electronic annotation; ISO sequence orthology

Genes annotated directly (1):
- Pnpla1: involved in, IBA; IEA; ISO

GO term: omega-hydroxyceramide biosynthetic process
The chemical reactions and pathways resulting in the formation of omega-hydroxyceramide/acylceramide.
Identifier: GO:0106342
Parent terms: is a ceramide biosynthetic process
